GO term: gene expression
Species: Arabidopsis thaliana
Database: Gene Ontology annotations
Description: The process in which a gene's sequence is converted into a mature gene product (protein or RNA). This includes the production of an RNA transcript and its processing, as well as translation and maturation for protein-coding genes.
Identifier: GO:0010467
Parent terms: is a macromolecule biosynthetic process
Child terms with annotated genes: RNA-templated transcription (7); cytokine production (1); DNA-templated transcription (473); RNA processing (972); mRNA export from nucleus (38); protein maturation (366); mitochondrial gene expression (83); plastid gene expression (3); protein biosynthetic process (614)
Aspect: biological process
Further genes annotated only to more specific terms: 2344
Evidence codes: IEA electronic annotation; IMP mutant phenotype

Genes annotated directly (1):
- EMB3011 (RNA helicase family protein): involved in, IMP PMID:25384462

Genes annotated directly: involved in, IEA (15):
AT1G09900 AT1G12300 AT2G36480 AT2G41550 AT3G22470 AT4G18740 AT5G16640 AT5G64320 MEE40 NOF1 PAB3 PAB5 PCFS4 RHON1 RRP41
